Gene set: PMC6592166-thnov09p4141s4.xlsx-LC509 Down 54 sigGenes log2TE-geneSymbol
Species: Homo sapiens
Database: Enrichr library Rummagene signatures
Study: PMC6592166
Set type: gene sets mined from supplementary tables of open-access papers
Resource: https://rummagene.com/

Labelled down (60):
- AASS (aminoadipate-semialdehyde synthase)
- ABCA5 (ATP binding cassette subfamily A member 5)
- ADGRA3 (adhesion G protein-coupled receptor A3)
- AK3 (adenylate kinase 3)
- AKR1D1 (aldo-keto reductase family 1 member D1)
- ARHGAP29 (Rho GTPase activating protein 29)
- ATL2 (atlastin GTPase 2)
- CBR4 (carbonyl reductase 4)
- CSAD (cysteine sulfinic acid decarboxylase)
- CYP39A1 (cytochrome P450 family 39 subfamily A member 1)
- DMXL1 (Dmx like 1)
- DNAH6 (dynein axonemal heavy chain 6)
- EVI2B (ecotropic viral integration site 2B)
- EXOC6 (exocyst complex component 6)
- FANCM (FA complementation group M)
- GPAM (glycerol-3-phosphate acyltransferase, mitochondrial)
- HGD (homogentisate 1,2-dioxygenase)
- ITPRID2 (ITPR interacting domain containing 2)
- LAMP3 (lysosome associated membrane protein 3)
- LARP4 (La ribonucleoprotein 4)
- LYSMD3 (LysM domain containing 3)
- MME (membrane metalloendopeptidase)
- NCAPG (non-SMC condensin I complex subunit G)
- NDC1 (NDC1 transmembrane nucleoporin)
- NR1H4 (nuclear receptor subfamily 1 group H member 4)
- OSTC (oligosaccharyltransferase complex non-catalytic subunit)
- PANK3 (pantothenate kinase 3)
- PHC3 (polyhomeotic homolog 3)
- PIGK (phosphatidylinositol glycan anchor biosynthesis class K)
- PPM1K (protein phosphatase, Mg2+/Mn2+ dependent 1K)
- RAB18 (RAB18, member RAS oncogene family)
- RAB23 (RAB23, member RAS oncogene family)
- RBM43 (RNA binding motif protein 43)
- SCRN3 (secernin 3)
- SEPSECS (Sep (O-phosphoserine) tRNA:Sec (selenocysteine) tRNA synthase)
- SKIL (SKI like proto-oncogene)
- SLCO1B1 (solute carrier organic anion transporter family member 1B1)
- SLCO1B3 (solute carrier organic anion transporter family member 1B3)
- SLCO1B7 (solute carrier organic anion transporter family member 1B7 (putative))
- SMG1 (SMG1 nonsense mediated mRNA decay associated PI3K related kinase)
- SNX4 (sorting nexin 4)
- SNX5 (sorting nexin 5)
- STARD4 (StAR related lipid transfer domain containing 4)
- SUGT1 (SGT1 assembly cochaperone of MIS12 kinetochore complex)
- SULT1B1 (sulfotransferase family 1B member 1)
- TAX1BP3 (Tax1 binding protein 3)
- TGDS (TDP-glucose 4,6-dehydratase)
- THNSL1 (threonine synthase like 1)
- TRAPPC13 (trafficking protein particle complex subunit 13)
- UAP1 (UDP-N-acetylglucosamine pyrophosphorylase 1)
- UBA6 (ubiquitin like modifier activating enzyme 6)
- UGP2 (UDP-glucose pyrophosphorylase 2)
- UGT2B10 (UDP glucuronosyltransferase family 2 member B10)
- UGT2B11 (UDP glucuronosyltransferase family 2 member B11)
- UGT2B15 (UDP glucuronosyltransferase family 2 member B15)
- UGT2B17 (UDP glucuronosyltransferase family 2 member B17)
- UGT2B28 (UDP glucuronosyltransferase family 2 member B28)
- UGT2B4 (UDP glucuronosyltransferase family 2 member B4)
- UGT2B7 (UDP glucuronosyltransferase family 2 member B7)
- XRN1 (5'-3' exoribonuclease 1)
